Phenotype: Absent eyebrow
Species: Homo sapiens
Database: Human Phenotype Ontology gene annotations
Description: Absence of the eyebrow.
Identifier: HP:0002223
Synonyms: Absent eyebrows; Failure of development of eyebrows
Parent terms: is a Absent hair; is a Aplasia/Hypoplasia of the eyebrow

Genes with this phenotype in their diseases (40):
- ANAPC1 (anaphase promoting complex subunit 1): Rothmund-Thomson syndrome type 1 (OMIM:618625, 7/10)
- MAP2K2 (mitogen-activated protein kinase kinase 2): cardiofaciocutaneous syndrome 1 (OMIM:115150, 16/19); cardiofaciocutaneous syndrome 4 (OMIM:615280, 12/13)
- PKP1 (plakophilin 1): epidermolysis bullosa simplex due to plakophilin deficiency (OMIM:604536, 1/1)
- CDH3 (cadherin 3): EEM syndrome (ORPHA:1897, frequent)
- DCLRE1C (DNA cross-link repair 1C): Omenn syndrome (OMIM:603554, 1/1)
- ODC1 (ornithine decarboxylase 1): neurodevelopmental disorder with alopecia and brain abnormalities (OMIM:619075, 5/5); Global developmental delay-alopecia-macrocephaly-facial dysmorphism-structural brain anomalies syndrome (ORPHA:544488, frequent)
- RAG2 (recombination activating 2): Omenn syndrome (OMIM:603554, 1/1)
- KRT85 (keratin 85): ectodermal dysplasia 4, hair/nail type (OMIM:602032, 8/8)
- TTC7A (tetratricopeptide repeat domain 7A): Combined immunodeficiency-multiple intestinal atresia (ORPHA:436252, frequent)
- GJA1 (gap junction protein alpha 1): Autosomal dominant palmoplantar keratoderma and congenital alopecia (ORPHA:1010, occasional)
- BRAF (B-Raf proto-oncogene, serine/threonine kinase): cardiofaciocutaneous syndrome 1 (OMIM:115150, 16/19)
- SOX18 (SRY-box transcription factor 18): hypotrichosis-lymphedema-telangiectasia-renal defect syndrome (OMIM:137940, 14/14); Hypotrichosis-lymphedema-telangiectasia-renal defect syndrome (ORPHA:69735, very frequent); hypotrichosis-lymphedema-telangiectasia syndrome (OMIM:607823, 4/4)
- UROS (uroporphyrinogen III synthase): congenital erythropoietic porphyria (OMIM:263700)
- POLR3A (RNA polymerase III subunit A): Wiedemann-Rautenstrauch syndrome (OMIM:264090, 1/3)
- MBTPS2 (membrane bound transcription factor peptidase, site 2): IFAP syndrome 1, with or without BRESHECK syndrome (OMIM:308205, 1/13); Ichthyosis follicularis-alopecia-photophobia syndrome (ORPHA:2273, frequent)
- GJB6 (gap junction protein beta 6): Hidrotic ectodermal dysplasia (ORPHA:189, occasional)
- KRAS (KRas proto-oncogene, GTPase): cardiofaciocutaneous syndrome 2 (OMIM:615278); cardiofaciocutaneous syndrome 1 (OMIM:115150, 16/19)
- DSP (desmoplakin): Lethal acantholytic erosive disorder (ORPHA:158687, frequent)
- HR (HR lysine demethylase and nuclear receptor corepressor): Alopecia universalis (ORPHA:701, very frequent); alopecia universalis congenita (OMIM:203655, 11/11)
- EDARADD (EDAR associated via death domain): ectodermal dysplasia 11B, hypohidrotic/hair/tooth type, autosomal recessive (OMIM:614941, 2/2)
- HOXC13 (homeobox C13): ectodermal dysplasia 9, hair/nail type (OMIM:614931, 1/1)
- SPINK5 (serine peptidase inhibitor Kazal type 5): Netherton syndrome (OMIM:256500, 2/2)
- PI4KA (phosphatidylinositol 4-kinase alpha): Combined immunodeficiency-multiple intestinal atresia (ORPHA:436252, frequent)
- TWIST2 (twist family bHLH transcription factor 2): ablepharon macrostomia syndrome (OMIM:200110); Ablepharon macrostomia syndrome (ORPHA:920, very frequent)
- EDA (ectodysplasin A): X-linked hypohidrotic ectodermal dysplasia (OMIM:305100, 2/2)
- RNU12 (RNA, U12 small nuclear): Craniosynostosis-anal anomalies-porokeratosis syndrome (ORPHA:85199, very frequent)
- ALX1 (ALX homeobox 1): frontonasal dysplasia - severe microphthalmia - severe facial clefting syndrome (OMIM:613456, 1/1)
- RAG1 (recombination activating 1): Omenn syndrome (OMIM:603554, 1/1)
- JUP (junction plakoglobin): Lethal acantholytic erosive disorder (ORPHA:158687, frequent)
- RECQL4 (RecQ like helicase 4): Rothmund-Thomson syndrome type 2 (OMIM:268400, 1/3)
- AXIN2 (axin 2): oligodontia-cancer predisposition syndrome (OMIM:608615, 3/5)
- ZMPSTE24 (zinc metallopeptidase STE24): Hutchinson-Gilford progeria syndrome (ORPHA:740, occasional)
- FRAS1 (Fraser extracellular matrix complex subunit 1): Fraser syndrome 1 (OMIM:219000)
- UBE3B (ubiquitin protein ligase E3B): Oculocerebrofacial syndrome, Kaufman type (ORPHA:2707, frequent)
- CWC27 (CWC27 spliceosome associated cyclophilin): metaphyseal chondrodysplasia-retinitis pigmentosa syndrome (OMIM:250410, 2/10); Brachydactyly-short stature-retinitis pigmentosa syndrome (ORPHA:166035, occasional)
- LTV1 (LTV1 ribosome biogenesis factor): inflammatory poikiloderma with hair abnormalities and acral keratoses (OMIM:620199, 3/4)
- LMNA (lamin A/C): Hutchinson-Gilford progeria syndrome (ORPHA:740, occasional); LMNA-related cardiocutaneous progeria syndrome (ORPHA:363618, very frequent)
- RIPK4 (receptor interacting serine/threonine kinase 4): Bartsocas-Papas syndrome 1 (OMIM:263650)
- SMARCA2 (SWI/SNF related BAF chromatin remodeling complex subunit ATPase 2): intellectual disability-sparse hair-brachydactyly syndrome (OMIM:601358)
- MAP2K1 (mitogen-activated protein kinase kinase 1): cardiofaciocutaneous syndrome 1 (OMIM:115150, 16/19)
